Organism: Gallus gallus
Source: Gene Ontology annotations
Aspect: biological process
Evidence codes: IEA electronic annotation

Genes annotated directly (1):
- CD63 (CD63 molecule): involved in, IEA

Further genes annotated to more specific terms (9):
- ANKRD27 (ankyrin repeat domain 27)
- AP1G1 (adaptor related protein complex 1 gamma 1 subunit)
- AP1M1 (adaptor related protein complex 1 mu 1 subunit)
- AP3D1 (adaptor related protein complex 3 delta 1 subunit)
- BLOC1S5 (biogenesis of lysosomal organelles complex 1 subunit 5)
- BLOC1S6 (biogenesis of lysosomal organelles complex 1 subunit 6)
- OCA2 (OCA2 melanosomal transmembrane protein)
- RAB32 (RAB32, member RAS oncogene family)
- RAB38 (RAB38, member RAS oncogene family)

GO term: pigment granule maturation
Steps required to form a membrane-bounded organelle into a pigment granule containing pigment. Maturation is a developmental process, independent of morphogenetic (shape) change, that is required for a cell or structure to attain its fully functional state.
Identifier: GO:0048757
Parent terms: is a developmental maturation; is a cellular pigment accumulation; part of pigment cell differentiation
Child terms with annotated genes: endosome to pigment granule transport (10)
